Disease: hyperphosphatasia with impaired intellectual development syndrome 4
Species: Caenorhabditis elegans
Database: Alliance of Genome Resources disease annotations
Description: A hyperphosphatasia with impaired intellectual development syndrome that has material basis in homozygous or compound heterozygous mutation in the PGAP3 gene on chromosome 17q12.
Identifier: DOID:0070436
Synonyms: glycosylphosphatidylinositol biosynthesis defect 10; glycosylphosphatidylinositol biosynthesis defect 62; GPIBD10; GPIBD62; HPMRS4; HYPERPHOSPHATASIA WITH INTELLECTUAL DISABILITY SYNDROME 4
Parent terms: is a hyperphosphatasia with impaired intellectual development syndrome; is a Glycosylphosphatidylinositol Deficiency
Evidence codes: IEA electronic annotation

Associated genes (1):
- pgap-3 (Post-GPI attachment to proteins factor 3): implicated via orthology, IEA based on PGAP3 (Hsa)
